# Endoplasmic reticulum-Golgi Intermediate Compartment Membrane (GO:0033116)

Organism: Homo sapiens
Source: Enrichr library GO Cellular Component 2026
Set type: genes annotated to a Gene Ontology cellular component
Resource: http://www.geneontology.org/

Genes (55):
- TAP1 (transporter 1, ATP binding cassette subfamily B member)
- TAPBP (TAP binding protein)
- FOLR1 (folate receptor alpha)
- ZDHHC9 (zDHHC palmitoyltransferase 9)
- COG1 (component of oligomeric golgi complex 1)
- TM6SF2 (transmembrane 6 superfamily member 2)
- PLPP3 (phospholipid phosphatase 3)
- COL7A1 (collagen type VII alpha 1 chain)
- TMED9 (transmembrane p24 trafficking protein 9)
- RAB43 (RAB43, member RAS oncogene family)
- MCFD2 (multiple coagulation factor deficiency 2, ER cargo receptor complex subunit)
- TMED3 (transmembrane p24 trafficking protein 3)
- VPS13B (vacuolar protein sorting 13 homolog B)
- NAT8 (N-acetyltransferase 8 (putative))
- STX5 (syntaxin 5)
- TAP2 (transporter 2, ATP binding cassette subfamily B member)
- CTSZ (cathepsin Z)
- CNIH3 (cornichon family AMPA receptor auxiliary protein 3)
- TGFA (transforming growth factor alpha)
- TMED7 (transmembrane p24 trafficking protein 7)
- F5 (coagulation factor V)
- CALR (calreticulin)
- TBC1D20 (TBC1 domain family member 20)
- F8 (coagulation factor VIII)
- WHAMM (WASP homolog associated with actin, golgi membranes and microtubules)
- SERPINA1 (serpin family A member 1)
- GALNT1 (polypeptide N-acetylgalactosaminyltransferase 1)
- INS (insulin)
- KDELR1 (KDEL endoplasmic reticulum protein retention receptor 1)
- LMAN1 (lectin, mannose binding 1)
- CNIH1 (cornichon family member 1)
- PALS1 (protein associated with LIN7 1, MAGUK p55 family member)
- GOSR2 (golgi SNAP receptor complex member 2)
- CNIH2 (cornichon family AMPA receptor auxiliary protein 2)
- LAMP5 (lysosome associated membrane protein 5)
- AREG (amphiregulin)
- AZIN2 (antizyme inhibitor 2)
- GORASP1 (golgi reassembly stacking protein 1)
- CD59 (CD59 molecule (CD59 blood group))
- VMA12 (vacuolar ATPase assembly factor VMA12)
- CSNK1D (casein kinase 1 delta)
- GOLGA2 (golgin A2)
- TMED2 (transmembrane p24 trafficking protein 2)
- TMED10 (transmembrane p24 trafficking protein 10)
- STING1 (stimulator of interferon response cGAMP interactor 1)
- YKT6 (YKT6 vesicular SNARE protein)
- UVRAG (UV radiation resistance associated)
- SEC22B (SEC22 homolog B, vesicle trafficking protein)
- MGAT1 (alpha-1,3-mannosyl-glycoprotein 2-beta-N-acetylglucosaminyltransferase)
- CD55 (CD55 molecule (Cromer blood group))
- CTSC (cathepsin C)
- SPPL3 (signal peptide peptidase like 3)
- BET1 (Bet1 golgi vesicular membrane trafficking protein)
- GRIA1 (glutamate ionotropic receptor AMPA type subunit 1)
- RAB1B (RAB1B, member RAS oncogene family)
